microRNA set: GO0045669 positive regulation of osteoblast differentiation
Species: Rattus norvegicus
Database: miEAA, miRWalk GO mature

microRNAs (11):
rno-miR-130a-3p, rno-miR-494-3p, rno-miR-320-3p, rno-miR-30c-5p, rno-miR-382-5p, rno-miR-30b-5p, rno-miR-30a-5p, rno-miR-1-3p, rno-miR-290, rno-miR-206-3p, rno-miR-30e-5p
